Organism: Rattus norvegicus
Source: miEAA, GO Annotations indirect mature

microRNAs (2):
- rno-miR-34a-3p
- rno-miR-34a-5p

microRNA set: positive regulation of keratinocyte differentiation (GO:0045618)
